Organism: Homo sapiens
Source: ENCORI (starBase), predicted sites supported by Argonaute CLIP-seq

Targets (2263):
YWHAB, WWC1, HSPA12A, LBR, PRKCB, CCDC170, ERV3-1, SESN3, BIN1, MAP3K20, BICC1, PANK3, DDX19B, DIP2A, LAMTOR3, RIN2, SLC25A4, ESYT2, ZNF551, PLEKHB2, FLRT3, TMA16, IP6K1, DNMT3A, ITPRIPL2,
RBBP9, PRLR, ZFYVE16, PRXL2A, CNN3, GLYR1, SLAIN2, XRCC5, LRRC8B, CBX3, HOXB3, HDGFL3, DLAT, AMER1, YWHAG, POC1B-GALNT4, IDH2, FASTKD3, SYT13, ZBTB44, F2RL1, PGM2L1, CCDC117, CDH11, MARK3,
ADRB1, LIN28B, ICE1, RAPGEF2, NUS1, STMN2, KCNJ3, UQCRB, USF2, DUSP18, SEMA6D, SOX4, SPPL3, AL365205.1, EMSY, BAZ2A, ZNF664, FAR1, TXN, POGZ, NDRG3, CAMK2D, BCL7A, ACTN4, MIS18A,
SLC48A1, TCEA1, FAM222B, BAG2, UBE2W, AZIN1, ZNF441, HIGD1A, TRIM65, GOLGA1, AFG2B, PRKAA2, UBR1, IGF1, GMEB1, RBFOX2, CLASP1, IRF2BPL, SFSWAP, KCTD10, TOP2B, TMEM250, USP42, IPO7, YAP1,
PIKFYVE, STK24, DUS4L-BCAP29, PEX19, ARID5B, CD46, MTR, PTP4A1, RAF1, UBE2G2, RAB7A, ZEB2, GNG12, PCDHGC4, TAOK1, HDAC2, LTBP2, PCDHGA12, DR1, SH3KBP1, AHSG, LIPH, CACUL1, TLCD3A, RGS16,
POU2F1, FHL1, THOC5, RBM17, PTPRG, GSN, PRR11, UFM1, CAMK4, PLEC, ARID4B, CALCRL, GNAI3, PCBP2, ALG2, MMACHC, TTC3, NFE2L2, AL096711.2, PRKCA, MAN1A1, ZBTB7A, FRS2, PRDM1, TSPAN13,
KLB, RIMKLB, HMGXB4, MRPL42, SLC25A36, CNEP1R1, RNF139, SORBS1, PEG10, PNISR, NT5DC1, LETM1, ILRUN, LATS2, SCD, OSBPL2, AC008695.1, BRSK1, SYNJ1, ZBTB38, FUBP1, TOP1, RPL14, ETS1, NF1,
MTDH, PTPRJ, ELL2, MMGT1, PRPF18, DDX1, GOLGA3, SRSF6, AMOTL2, MYLIP, CAPN7, MATR3, SGK3, RND3, ARHGEF12, MIDEAS, RAB6A, TRIM71, ATP2B1, FRMD4B, PIP5K1A, VPS13B, RAB18, MTMR9, PPARA,
ACSL1, NRCAM, KATNBL1, NCOA4, H6PD, MYADM, PRDM2, HLTF, RRM2B, CHEK1, MTARC1, CPD, HECA, TMEM106B, GNAQ, PUM2, PCDHGA7, ZNF440, KIAA1143, PCDHGA4, FIGN, ISG20L2, GPR155, RPIA, GPD2,
FOXO3, KDR, HNRNPUL2, KHDRBS1, PCDHGA1, TADA1, NUSAP1, SNX6, DAB2IP, PRKACA, SLC30A1, MRI1, TAX1BP1, MRTO4, PRKAR2B, SHOC2, KLF3, PRRC1, RAB11FIP1, NR5A2, UFL1, MEF2D, ANP32A, IFNAR1, CMTM6,
NCAM2, UGGT2, NAA50, LARP1, ATAD1, VDAC1, BCOR, DUSP5, ARL6IP6, GORASP2, SOX11, SPATS2, MAP3K3, PCDHGB5, CRIM1, SMC1A, RCC2, TMEM130, COPZ1, FCHO2, AP1S2, NOM1, CACNB4, HNRNPK, TMEM154,
AFF1, SRXN1, LIN54, IRS2, TMEM135, ALDH3A2, WDFY1, CEP95, MIER1, ZNRF3, CHMP2B, SPAG9, CLEC2D, ELF1, PAK2, DLC1, LYRM1, KPNA5, LGR4, RBM25, PKP4, CNTN2, PRKACB, NR2F1, KIF20A,
DDIAS, OPA3, SERINC3, LARP4, LDAF1, CDC50A, CIPC, STARD3NL, TP53I11, KNOP1, RAB21, LDLRAD4, CDC40, MIER3, CASD1, RB1CC1, SNX5, CTBP1, PDZD2, HS1BP3, NELFA, FGFR1OP2, DKC1, ARNT, PTPMT1,
PELI1, RICTOR, SOX7, LAMC1, ATP11C, STX3, PRRG1, CBX5, WDR55, RNF125, HSP90AA1, NPNT, ACP1, GALNT7, NKX3-1, C18orf21, SERP1, LIN7A, C5orf24, SETBP1, CCNYL1, PLA2R1, FBXW7, VPS50, IRF1,
BCAS1, SMAD2, GLCCI1, BCAT1, ZFX, NECTIN3, NFKBIA, NDFIP2, SAV1, TYW2, BCL10, H3-3A, PREX2, AK3, WNT5A, GRAMD2B, UEVLD, SLC38A9, HSPH1, SLC7A11, FOXJ3, CAPZA2, DEPDC1, GLG1, ZNF587,
RAPH1, FST, COL27A1, RCOR3, COL5A1, MECP2, CHD1, SATB1, UBE2V2, IRF2, ATM, SHTN1, FUBP3, KCTD15, EIF4G3, AC091551.1, SRSF1, WNK1, WDR26, PKN2, ENSA, LRPAP1, RAB11FIP2, GALNT1, IPMK,
EIF6, AKAP13, RPL37, TMBIM4, LDLR, ZNF195, PTX3, CD44, MYOF, AFAP1, PALLD, CCAR1, MAP1LC3B, CALM1, SRSF7, KRIT1, DHX9, DNAJC12, KLF6, OSBPL8, MTAP, MDM4, PMP22, DDX21, ZNF618,
POU3F2, E2F7, PCDHGB3, EDIL3, ZNF462, SLTM, BAMBI, C1orf21, ZNF35, H2AC15, NUDT19, BMP2K, RSF1, DENND4C, SOX9, UBXN7, HAUS2, SLC44A1, PMEPA1, SERPINB1, SKI, ESF1, PYGO2, ARHGAP29, ADIPOR2,
E2F3, HNRNPA2B1, FBXO5, IBTK, SEMA3A, UBXN2B, ACSL6, CLVS1, PHACTR2, ROCK1, SMOC2, ZNF518A, PARD6G, CELF4, EBF2, CGGBP1, PNPLA8, PLXNA2, CHSY1, BCAP29, PTP4A2, BAHCC1, VIM, CASZ1, NTRK2,
CANX, PPP2R2D, HSPA13, POM121C, KRT80, CDYL, SNAPC1, GAS2L3, RAB3IP, SNAPC3, FGF7, AMMECR1L, B4GAT1, NDFIP1, FNDC3A, ZDHHC9, THUMPD1, LRATD1, SMIM13, FGF12, LCOR, YIPF6, EPB41L4B, EPB41, TET1,
RBMS1, ELF2, BEND7, PERP, PCK1, JPT2, KIAA0040, FAM177A1, RIF1, GLS, SLC25A24, PPP2CB, AKIRIN1, MOB4, HNRNPU, PPP2R2B, ZIC5, BNIP3L, GPR180, KMT2C, TMTC2, ZDHHC5, DENND6A, FAM169A, PCMTD1,
SLC6A8, MEIS2, UBA6, METTL16, TSPAN5, PIGM, CDC42EP3, RALGPS2, RECK, MIDN, SNX3, TGFBR3, DDX18, ADAM10, TMEM245, LMNA, TSC1, IQCJ-SCHIP1, AQR, AC073612.1, DTL, ZNF217, YIPF5, NEB, RCAN2,
GAS1, AL441992.2, TENT5A, ZNF623, ADIPOR1, NR3C1, FOXC1, MIB1, LGALSL, GFPT1, HMGA1, AC008575.1, PPIL4, RAB22A, HYCC1, RPS10, ZBTB41, SEC23A, BMP2, PGRMC2, SGPP1, OTUD6B, KIAA0408, COL8A1, PAQR5,
CORO1C, ACKR3, VANGL1, FADS1, DSG2, CEP170, CDS2, PAG1, GRB2, PRKCI, RBM4, CEBPZOS, PPM1N, CDK1, SCN3B, AAK1, FNDC3B, LYRM7, SFMBT1, AMMECR1, BRI3BP, L3MBTL3, ORAI2, SGSM3, ADD3,
EXOC5, CMYA5, SLC7A2, CDCA7L, APOLD1, ACTR3, AP1S3, AGT, MRTFB, LOX, ASAP1, CADM2, SNAPC5, CLEC2B, PRKAR2A, MAML1, ENTPD4, SETD2, ADGRF5, FARP1, PDCD4, OXR1, OAS2, TYMS, YME1L1,
HNRNPA0, DDX46, SLC10A7, AREG, MON2, MED13, TTYH3, RBM3, PLEKHF2, MTCH2, TNRC6A, PPP1CC, CISD1, LYSMD3, RRAGD, EPS8, ALDH5A1, MRPL22, BCLAF1, PDLIM5, KPNA6, GLCE, CLCC1, NIPBL, CPEB3,
RPL15, AL135905.2, ZNF480, PDE1A, ADGRL4, ZMYM3, BEND3, NRP1, BRWD1, REV1, MMRN1, SMC4, FOXG1, FEZ2, C5orf22, CDC27, MED26, CRTAP, NMNAT2, FRYL, MAST4, SCN2A, TPM3, PHC3, TSLIG2,
POC1B, PARD6B, UBE2L3, AMOTL1, WTAP, ELK4, ATP9A, MLEC, NTN4, PCDHGB4, AL445685.3, HOMER1, PTEN, ZBTB34, SAMD8, PXK, JADE1, APPBP2, SKP2, SLC36A4, ARPC5, ABRAXAS2, RNGTT, STK3, KMT5B,
FGFBP3, CHML, TMEM123, SASH1, HOXA5, NFIA, AJUBA, CCN3, APBB2, EPB41L3, RRAS2, SEPTIN7, APCDD1, RPS6KA3, PIK3R2, SGTB, AEBP2, ABCE1, PRKCD, PPP4R3A, STRN3, ATL2, NCK1, TRIM5, ARL8A,
EIF5B, DDX19A, DYRK2, SESN2, CBX1, BCCIP, SLC7A1, KLHL15, BAZ1A, NUAK2, ARIH2, AC244197.3, DKK3, RCOR1, BLOC1S5-TXNDC5, SLC30A9, LIMD1, ATP2B2, SBNO1, RDH11, TNKS, XIAP, ZNF275, SASS6, NFKB1,
DNAJC6, STIM1, RAB11A, SLC1A4, ANKRD11, ZBTB37, CDK5R1, MAP3K7, RHOBTB3, SHC1, IFIT2, RC3H2, XBP1, TANC1, CALU, GDA, LAPTM5, CTTNBP2NL, BRCC3, DHX15, CMTM4, NFATC2IP, GUCY1A1, MAP2, PAIP2,
KLHL20, ZMAT3, RSRP1, UTP14C, PAIP2B, FOXP1, SETD7, MEF2A, PLXNC1, ALDH18A1, KLHL13, PCYOX1, ARHGAP26, TOR1AIP2, CLTC, SLC30A10, OSBP, MEX3B, PLCXD3, AC068896.1, PAM, ELOVL7, CDC42BPA, AMPH, PCDHGB1,
MEX3A, PARS2, NAP1L1, NAA25, GRIN2A, CCSAP, RHOA, NUP153, CEP55, ARF6, DPP9, CCDC43, ITGA1, CDC42SE2, ASPN, LMBRD1, ABL2, ZNF286A, TET3, DLD, TAF2, NR3C2, SMAD1, CELF1, ZNF91,
MME, ABHD2, ABCF2, PIK3C2A, TNFAIP3, ZNF106, ATAD2B, ENAH, CCDC91, RBMS3, CEMIP2, BICD1, AP001931.2, SRGN, BTBD9, PPP6R3, SLC31A1, CAPZB, ZNF655, NIPSNAP2, MTMR12, SENP6, ARID4A, APLP2, SYBU,
SLC39A8, TFPI, MBNL2, HIPK1, AL022238.3, MAPK6, ULK1, C9orf85, SFRP1, PRKD3, RBM33, SPAG1, PRKX, ZNF280C, TRIB1, TANK, TIMP2, MNT, UBE3A, ZNF703, NRIP1, ZNF770, ANP32B, AC004593.2, CREBRF,
KHDC4, NRXN3, LPIN2, DIS3, OTUD7B, COQ10B, ARHGAP35, SMIM15, BBX, SHANK2, G2E3, RNF145, MBIP, CREBBP, CCDC88A, SLC35A3, VKORC1L1, UGDH, NTRK3, DFFA, AFF4, PDIA3, ERMP1, ZYG11B, PCDHGB6,
TP53INP1, DEGS1, CD47, ANP32E, MGA, RUNX1, CNOT4, AMD1, NR2F2, ATN1, RAC1, GSTCD, ABI2, GABRG2, FZD5, ANGPT2, CTDSPL2, UPF3B, SPIRE1, GPATCH2, TTC33, EFHD2, TMX3, QKI, HNRNPR,
USP47, CLDND1, KDM1B, PIK3R1, RPRD1A, ERF, PCDHGC3, BTBD1, TMEM170B, PCDHGA5, CA12, JAZF1, C5, TMEM38B, PCDHGA9, NDUFS1, ANKS1B, NNT, MYO10, H2AZ2, MMP16, LATS1, NFIX, PTBP3, FAM111A,
KDM2A, GOLIM4, WBP1L, EIF1AD, INS-IGF2, C22orf39, MYO5A, TIAL1, LAMP2, SARAF, RPS6KB1, NHLRC2, RO60, MFAP3L, GRIA4, STXBP3, MGLL, SYT14, DNM1L, MLLT1, SAR1A, TMEM9B, WSB1, ZFAND5, ADD1,
PREPL, CUX1, BICD2, PLAGL2, IGF2, ACSL4, CCDC186, SNX16, PNRC2, MRPS2, IGF2BP3, VEZF1, MINDY2, CLCN3, OSBPL3, NECAB1, KLF7, CP, XPNPEP3, EXOSC3, SLC12A6, TMTC3, MIS12, MRS2, GDAP2,
ATP13A3, POLE3, ZMYND11, TPBG, FBXO21, RHBDD1, GJC1, MCFD2, VWA8, ZFR, ZRANB2, RGS19, MMUT, CREB3L2, ARL13B, E2F5, NOTCH2, SMAD5, WBP2, DNAJC13, STAT3, MARK1, MYO9A, RBFOX1, TASOR2,
KPNA4, MAP3K2, EXOC8, SEC61A1, ADNP2, AL031681.2, UVRAG, CPSF6, PDXK, NFE2L1, ALB, UCHL3, KPNA3, CCNL1, ETV1, OPTN, SEC14L1, ALDH9A1, CTNND2, MSRB3, HBS1L, ZNF141, MSI2, MAD2L1BP, HHEX,
RAD21, ACOT7, JARID2, MASTL, WWTR1, CHD7, INTS2, FAM91A1, MARCHF3, USP38, SYNJ2, EP300, CCNJ, PTPN4, COL4A1, RBM26, PHF3, STK35, CPNE8, CACNA2D1, EXT1, POU4F1, SPOP, BTG1, RORA,
RPS6KA5, BRCA2, SGPL1, ZNF69, FRY, SCG3, GSK3B, VPS41, FAM24B, MIGA1, SLC35D1, MANEA, RBPJ, MFAP4, CLINT1, SHCBP1, U2SURP, FBXO31, EIF4B, ERBIN, ICMT, FBXO10, CCNI, PGRMC1, MEIS1,
CDV3, CREM, CMBL, UIMC1, SMARCE1, CPOX, RBPMS, GATA4, RPS6KC1, ST8SIA3, SNRPC, INO80D, SREK1, TRIM24, ZFC3H1, BTBD3, STAU2, MYCT1, IGF2BP1, ZNF620, METTL23, RNF115, SUN2, EGR1, MPHOSPH9,
PCDH7, PCDHGA10, SPOPL, ITPRID2, DAAM1, KLHL8, GNAS, DENND5B, FAM171B, TCF4, MAL2, ZFHX3, ZBTB40, CCNC, SLC37A3, SMURF1, SLF2, ATIC, VMP1, CLN6, DCAF16, TACC1, GIT1, NSDHL, RTN3,
OCRL, EYA4, TERF2, RIPOR2, LNPEP, SPRED1, TENT4B, RBM14, ETNK1, SSU72, UBE2O, GPX8, MSN, EPM2AIP1, SLC4A7, FOXP4, YPEL5, UGP2, LRIG2, TMEFF1, THUMPD3, ARID1A, RAD23B, NID2, SLC38A1,
VTI1B, SORBS2, ASXL2, ANKRD50, MARCKS, DNAAF9, CXADR, AC005520.1, AC093884.1, ATXN1L, ITPR1, GPRC5A, JMJD1C, CSNK1G1, EEF1AKMT2, SH3BP5, PCNP, TTLL7, NPEPPS, HSDL2, USP13, STK40, WWP1, SPARC, ZFHX4,
AC068547.1, IDS, HIPK2, LCORL, SETX, MAP3K21, HECTD1, IGFBP7, DYNLL1, MTMR4, DARS1, NRAS, FBXO46, FGFR1, BASP1, RPS7, PTPN11, LRRC58, CHD9, DCAF10, USP32, ZNF207, TMEM167A, ORC3, PIGY,
ZFP36L2, HIP1, ZNF827, PDPK1, ZBED4, M6PR, HERC1, SYNJ2BP, XPO1, DUSP16, NKRF, NOP56, GOLPH3, AC073610.1, SUMO2, VPS13A, LYRM2, POLR3B, ATP8B2, HMGB3, CTNND1, SPOUT1, COL1A1, JADE2, NBEA,
USF3, IQGAP1, YTHDF2, EIF2AK2, SP2, TIPARP, IL6ST, LEPROTL1, SLC30A7, EMC1, TMEM132B, ZFP36L1, DNAAF10, GCLM, SMG7, EMC4, GFOD1, ZNF518B, KIDINS220, ADAMTS1, MAP3K1, RGS5, FBXW11, KPNB1, GCC2,
KCNK1, TRIP11, SSH1, GOLM2, CSDE1, ARL6IP5, THRB, CRK, SOD2, SAMSN1, BTBD7, NFIC, DAB2, MGAT4A, LPGAT1, UBAP2L, PI15, SLC12A2, TMOD2, PLEKHA3, CTBP2, EID1, KCNAB2, SEPTIN11, EIF4A1,
CHL1, L1CAM, EIF1AX, CDS1, ARMC1, PTK2, G3BP2, EIF2A, RAB14, PASK, IREB2, WASHC4, PCDHGA2, ADAMTS5, NIPA1, MTHFR, ATF7, SLC17A5, SAMD10, MED1, GNA12, HIVEP2, CERT1, RLIM, PWP1,
PLPP3, ZBTB33, NAA20, ATP2A2, TPRG1L, CLCN4, OSTM1, G3BP1, RARG, SRPX, MORC3, PTAR1, TBX3, CHN2, GAPVD1, NCOA1, SMG1, DDI2, GNAO1, NUP50, BNIP2, SEC62, CCNF, ZBTB20, SSR3,
SMC5, SMARCC1, HGF, PABPC1, TRIM56, MET, PGAP1, SMCHD1, ARHGAP5, MAP1B, ETF1, LPAR1, NUBPL, NAGK, USP37, TMEM101, SLITRK4, COL6A2, MRFAP1, SUSD5, SNTB2, U2AF1, IRGQ, S1PR3, DONSON,
TIMM21, IQSEC1, ELK3, CCND1, GIGYF1, UHMK1, CELF2, CUL4B, GLRX3, RUNX1T1, ATRX, TIMP3, STAT5B, TTC14, PRNP, ZDHHC17, FGF1, PBX3, ARL5B, ERCC6, BPTF, ZC3H11A, HNRNPA3, SP1, P4HA2,
KAT6B, DGKD, RCN2, UFD1, ICAM1, CERS2, DDX6, THBS1, PTPN1, NUTF2, SYNC, MED28, RAC2, PBX1, FBN2, MDM2, MYLK, ZNF621, ZNHIT6, EIF4EBP2, RNF4, SLC26A2, ZNF800, TMEM230, KAT6A,
PPCS, DUSP19, ZNF507, MMP1, TMED10, RAB3B, HELLS, MFSD6, GRIA2, PAPOLA, CNIH4, FCHSD2, LAPTM4B, STEAP2, XPO7, GATD3, TULP4, IPO9, QRICH1, ZNF460, DSN1, LIMS1, ARFGAP3, SLC25A25, KLHL24,
SP3, GNA13, ANKFY1, PHAX, PPP2R5C, GRIA3, SLC16A6, BLOC1S6, KMT2A, CAST, SMAD4, PCDHGA3, ALS2, NCOA7, SIPA1L1, CKAP4, RFX7, ITGA2, MOB1B, BMPR2, CBX4, GORAB, MAP2K4, ERLIN2, ATP5F1B,
PPP1R12A, CMIP, SPEN, ZMIZ1, TRA2B, CPM, SIPA1L2, ZNF451, PLS1, PHF8, MTF1, TRAM1, ACTR2, PEAK1, FBXO11, SLC25A44, SELENOT, SNRPG, IGFBP5, MGME1, TXNDC12, PIGK, PCDH9, NEDD4L, LEPROT,
SYNRG, TANC2, CDCA4, SLC35E1, TNRC6B, C9orf40, PPM1L, HMGB1, C6orf120, ZBTB4, CAMK2B, JAK1, CD2AP, PTGES, MIMS2, SOS2, GTF2A1, DDX3Y, ZCCHC14, KDM5A, TMEM51, RC3H1, USO1, FBLN5, EDEM1,
TLR10, TENT5C, RNMT, TXNDC5, WARS1, SRF, MBOAT2, C6orf89, PLEKHA8, FMNL2, RNF11, AGAP1, ARIH1, ASPH, ITGA6, CHURC1, MAPK1IP1L, FBXO33, SPOCK1, TMEM67, NUDT3, EMCN, BOLA3, NKTR, DCUN1D1,
BCL2L12, LPP, SLC24A3, RPH3A, BKGD, HOXA3, CASP6, MED13L, GNB5, CCDC6, TRAPPC6B, ELAVL3, ZNF101, PROX1, F11R, MSANTD3-TMEFF1, TMT1A, PEX5L, TBC1D20, ZIC2, SS18L1, ROCK2, GABRB2, CXXC5, NRXN1,
AC007192.1, ZNF445, PALS1, ZMYM4, SCHIP1, C11orf58, SECISBP2L, RSL24D1, HERPUD2, SLC11A2, UBE2D1, DMD, RAB31, ATP7B, CALM2, TRAK2, CUL5, APP, ATG2B, RYBP, ACTN1, XYLT1, SCOC, ZNF721, SENP3-EIF4A1,
RNF38, DYNLT3, ACAT2, AHCYL1, H4C3, MAPKAP1, SOX6, NUP43, KDM7A, IFT20, FBXL4, EIF3I, NCOA3, PPFIBP1, YES1, VPS4B, NOTCH1, P2RY6, NUCB2, BAZ2B, DNAL1, ZNF281, PHF20, NEXN, KCNN4,
CERS6, IER3IP1, PDGFC, ZNF431, TXNRD1, AHDC1, FGF2, RB1, SRP19, SH3D19, PPP6C, ATF7IP, ABI3BP, NALF1, CEBPG, KCNC2, SOAT1, ZDHHC3, FYN, ZNF282, EDEM3, MTTP, MBD2, SOX2, ATL3,
BCL9L, TOB1, ZNF740, SOWAHC, MITF, PDE4D, UBE2R2, PLAG1, PCNX1, NCKAP5, CDKN1A, BRWD3, APC, PRRC2C, AASDHPPT, RBM18, ZNF791, RANBP2, PHLDA1, ONECUT2, SPCS3, OPN3, NCEH1, RBL2, AC073508.2,
SESN1, SC5D, KRAS, SMYD4, SHPRH, NDUFA10, SNX4, HIC2, CCT5, JAG1, SIPA1L3, MAPRE1, SEPTIN8, DCP1A, CREBZF, ICE2, GNPTAB, EGFR, FRMD4A, ATL1, ARRDC3, SYNDIG1, EMC2, PTPN2, DESI2,
DDX54, PRP4K, FAM20B, SBK1, NR1D2, RTN4, F3, DST, FKBP11, MMS22L, KMT2E, EMP1, PSME3, EIF4A2, NSUN4, SMS, DSE, MZT1, MTARC2, FOXK1, MARCKSL1, RNF13, CNBP, DDX50, GTPBP10,
SUZ12, DUSP3, MEX3C, TRIM14, ATP1B1, ST18, SLC39A14, ZNF506, JKAMP, CAPZA1, PSME4, CAMK2N1, MEGF9, PYURF, ATPAF1, YOD1, SYNCRIP, TTK, TWNK, ZHX1, NONO, FNIP1, RGS2, PLOD2, LRRFIP1,
PLEKHA1, UBE2J1, SCARB2, PCDHGA6, SYT1, AC087721.2, MAML2, MAF, ATAD2, ROBO1, SH2B3, PIM1, ZBTB39, PIGC, AC012184.2, TCP1, INSR, GATAD1, GAS7, DSTYK, KIF1B, STX12, REV3L, PCLO, ATG12,
CCND2, DBT, DRAM1, FNIP2, TNFSF11, ATXN7, TET2, SRRM1, SDC4, ZNF503, ARF4, ZMYND8, POLD3, SYT11, GABRA1, SNX9, SSR1, MRPL35, BRPF3, PCLAF, C1orf198, DLGAP1, HDIP1, TMEM65, TOMM6,
ZBTB5, ARID2, YWHAZ, VGLL3, PCSK1, SLC39A10, SDAD1, THAP2, NALCN, AUH, LMLN, RFX3, CNDP2, SIKE1, GSE1, TSPYL4, RALGAPB, PSMD7, METTL2B, GTF3C4, HMGA2, MKLN1, FAM107A, PLEKHO1, DEK,
PITX1, RAB23, HDGF, LRRC8A, RECQL, BCL7B, KBTBD6, LMBRD2, SLC2A10, YIPF4, SLBP, MED14, TGFBR2, AQP4, CDKN1B, FZD4, LGALS8, RBBP7, MCU, LRP1B, NEDD4, RPS23, TRIM4, PPP2R1B, NEK8,
FHIP2A, SVIL, NMI, EEA1, ZBTB8A, ARMC10, ETS2, TUG1, SIAH2, PMAIP1, UBE2K, CPT2, MYOZ2, CFL2, NOL8, ESRRG, DPY19L4, TNFRSF11A, JOSD1, ZNF714, MBNL1, TSR1, GRK3, ZKSCAN1, PRTG,
EPAS1, SH3PXD2A, CADM1, MUC15, DUSP10, PCDHGB2, PUM1, GIGYF2, WDR77, HK2, CNIH1, SEMA6A, CHRM3, TMEM50B, RAPGEF6, TMBIM6, INSIG2, PAFAH1B1, TNRC6C, PSMB7, NIBAN1, ZFHX2, EIF5A2, SETD5, GNB4,
PDCD7, LDB2, WIPF3, RAI14, SLC38A2, FER, MAP4K4, FOXO1, PNRC1, MACROH2A2, STAT1, TENT4A, FAM220A, CD93, THOC7, SSH2, NLK, HEG1, FKBP14, SLC20A1, PPP1R3B, TCTA, SEL1L, ZBTB18, VPS36,
PDS5B, TKT, ARID3A, TCAF1, GPATCH2L, STX16, GNS, YY1, RNF213, HOOK3, NACC2, PPP2CA, RFTN1, SNF8, ZC3H15, CTDSP2, PGR, ALG11, TMEM183A, CDH2, SEPHS1, POGLUT3, KBTBD2, ZFP91, GRK4,
ZNF280B, ANKRD12, DDX3X, DYM, NIPAL1, HPCAL4, TRAF3, ZNF644, ZNF532, PEA15, AMOT, ANTXR2, TOB2, ACSL3, MAPK1, USP9X, RFK, MOSPD2, BRAF, LRP12, SLIT3, CCNT1, TGIF2, RAB10, CSNK1G3,
SEMA3C, WWC2, GATAD2A, ARF3, ARL1, GSPT1, TNFAIP8, LMBR1, TIMM10B, MED4, CDK13, PPP3CA, NFIB, MED6, CDC14A, LARP4B, P2RX7, PRPF4, MRPL44, PDZD11, PSMD10, STAG2, EP400, NRN1, NAP1L4,
LIN7C, ARSG, ZBED1, SACM1L, GLUL, ANKLE2, SPTSSA, PHIP, STK38L, ANGEL2, NXPE3, CKAP2, PHACTR4, MSL1, PRMT3, PTGR1, ZBTB10, SLC2A13, RMND5A, LRATD2, DCLRE1B, CAND1, BDNF, CAMSAP1, SLC16A2,
EFR3A, LIPA, ZNF146, PCDHGB7, ZBTB43, KIF3A, TMED7, SPOCK3, MDFIC, MYCBP2, DPY19L1, KDM2B, CLDN1, AP3S1, FBXL17, MTUS1, COL4A2, ACTR8, CNOT6, TIA1, ANKRD29, PSMD12, VCP, ARL5A, AKAP10,
RASA1, BCL6, TRIM33, ATP6AP2, INHBA, LARP1B, CDC42, DGKE, KIAA0232, MAL, NEK6, NAA15, AC132217.2, CDK6, MBNL3, STK39, CTNNB1, ERBB4, FBXO30, VPS26A, STAU1, PPM1D, ZC3H12C, B4GALT5, MTFR1,
CAMSAP2, ACER3, TM9SF3, PAPPA, SORL1, TNPO1, GPR107, SERBP1, SCRN1, BRD1, ZNF420, CSTF2T, PAXBP1, CHRM2, PCDH17, LANCL1, CAB39, TBC1D8, GOLT1B, ADAR, AL121758.1, ZNF638, GOLGA5, MTURN, VHL,
BAG5, PTN, ZMYM2, VAPA, LSM12, UBE4A, ACYP2, ATP11B, DDX17, TMEM237, CIT, SPART, DPY19L3, PCDHGA11, GDF11, SAMD9, KLHL28, ZSWIM6, TRAPPC13, INTS6, PDK4, PKP2, BOD1L1, ZDHHC21, TBL1XR1,
KLF12, ALKBH5, HUWE1, TRIP12, NUP62, CBX6, CHM, RPRD1B, STYX, FLT1, PURA, ARHGAP18, ACAP2, GOLGB1, ILF3, SERF2, SACS, TMPO, ITSN1, ITPRIP, KIF5B, CNTLN, SLC35F5, GATA6, VASH2,
TRIM9, KHSRP, PLCB1, CUL3, TF, TRIP13, SOCS5, AP1M1, XRCC2, SERTAD2, DOCK3, RIC1, PGK1, CILK1, POM121, HIVEP1, LHFPL2, FBXO45, CHRAC1, FAM217B, CCR7, NUFIP2, TOMM20, TAOK2, RARS1,
PPARGC1A, MTCL2, CAVIN1, PHF20L1, RBM7, IFNGR1, COA7, PLA2G12A, ZNRF2, TWSG1, RHOU, PSD3, ZBED6, TMEM33, GADD45A, ZNF652, AMER2, PDZD8, GALNT4, ECT2, SSBP3, TNFRSF10A, LZTS3, CMAS, IGF1R,
MKNK2, WAC, AGO3, FNBP1, SRSF11, PDS5A, ABHD17C, NUCKS1, WASL, CSNK1A1, NAV1, RNF168, FANCI, HNRNPH3, CRLF3, CAMK2A, DCBLD2, NEBL, ASH1L, IKZF3, TFDP2, PPDPF, MECOM, AC087632.2, SLC6A6,
DLG4, PCDHGC5, ZNF641, OAT, MCM4, PCDH8, USP7, PURB, FZD6, ERP44, SYAP1, CCP110, CLOCK, FOXA1, TEAD1, PVR, STK17B, AP2M1, TGM2, BPNT2, PTPRB, SMYD5, HLF, NFAT5, PTMA,
EIF4H, ZNF410, HACD3, MTRF1L, CREB5, PHF6, FAM120A, PODXL, PCDHGA8, RRP7A, CPSF7, DYRK1A, NEK7

microRNA: hsa-miR-129-5p
